Set: glycophorin
Species: Homo sapiens
Database: Harmonizome dataset GeneRIF Biological Term Annotations
Set type: biological term
Association: gene-biological term associations from literature-supported statements describing functions of genes
Measurement: association by literature curation

Genes (10):
- ALDH2 (aldehyde dehydrogenase 2 family member)
- EPB41 (erythrocyte membrane protein band 4.1)
- GSTM1 (glutathione S-transferase mu 1)
- GYPA (glycophorin A (MNS blood group))
- GYPB (glycophorin B (MNS blood group))
- GYPC (glycophorin C (Gerbich blood group))
- MPP1 (MAGUK p55 scaffold protein 1)
- SLC4A1 (solute carrier family 4 member 1 (Diego blood group))
- TNF (tumor necrosis factor)
- TP53BP1 (tumor protein p53 binding protein 1)
